# dAMP salvage

Organism: Bos taurus
Source: Gene Ontology annotations
Aspect: biological process
Evidence codes: IEA electronic annotation

Any process which produces a dAMP from derivatives of it, without de novo synthesis.

Genes annotated directly (1):
- DGUOK (deoxyguanosine kinase): involved in, IEA

Identifier: GO:0106383
Parent terms: is a dAMP biosynthetic process; is a purine deoxyribonucleotide salvage
